Organism: Mus musculus
Source: Alliance of Genome Resources disease annotations
Evidence codes: IEA electronic annotation

Associated genes (1):
- Dzip1l (DAZ interacting protein 1-like): implicated via orthology, IEA based on DZIP1L (Hsa)

Disease: polycystic kidney disease 5
A autosomal recessive polycystic kidney disease that has material basis in autosomal dominant inheritance of homozygous mutation in the DZIP1L gene on chromosome 3q22.
Identifier: DOID:0080273
Synonyms: DZIP1L-RELATED CONDITION; PKD5
Parent terms: is a autosomal recessive polycystic kidney disease
